Relations of Homo sapiens ZNF277 in MSigDB transcription factor motif sets, through Pathway Commons

ZNF277 has its expression controlled by FOXO3; FOXO4; JUN; LEF1; MAZ; MEIS1; NR3C1; PGR; REPIN1; SOX9; SP1; TEF; ZEB1.